hydrogen ion transmembrane transport
Homo sapiens, Harmonizome dataset GO Biological Process Annotations 2015

The directed movement of hydrogen ion (proton) across a membrane. (Gene Ontology, GO_1902600)

Link: http://amigo.geneontology.org/amigo/term/GO:1902600
Set type: biological process

Genes (104):
- ATP12A (ATPase H+/K+ transporting non-gastric alpha2 subunit)
- ATP1A2 (ATPase Na+/K+ transporting subunit alpha 2)
- ATP1A4 (ATPase Na+/K+ transporting subunit alpha 4)
- ATP4A (ATPase H+/K+ transporting subunit alpha)
- ATP4B (ATPase H+/K+ transporting subunit beta)
- ATP5F1A (ATP synthase F1 subunit alpha)
- ATP5F1B (ATP synthase F1 subunit beta)
- ATP5F1C (ATP synthase F1 subunit gamma)
- ATP5F1D (ATP synthase F1 subunit delta)
- ATP5F1E (ATP synthase F1 subunit epsilon)
- ATP5MC1 (ATP synthase membrane subunit c locus 1)
- ATP5MC2 (ATP synthase membrane subunit c locus 2)
- ATP5MC3 (ATP synthase membrane subunit c locus 3)
- ATP5ME (ATP synthase membrane subunit e)
- ATP5MF (ATP synthase membrane subunit f)
- ATP5MG (ATP synthase membrane subunit g)
- ATP5MGL (ATP synthase membrane subunit g like)
- ATP5PB (ATP synthase peripheral stalk-membrane subunit b)
- ATP5PD (ATP synthase peripheral stalk subunit d)
- ATP5PF (ATP synthase peripheral stalk subunit F6)
- ATP5PO (ATP synthase peripheral stalk subunit OSCP)
- ATP6AP1 (ATPase H+ transporting accessory protein 1)
- ATP6AP1L (ATPase H+ transporting accessory protein 1 like (pseudogene))
- ATP6V0A1 (ATPase H+ transporting V0 subunit a1)
- ATP6V0A2 (ATPase H+ transporting V0 subunit a2)
- ATP6V0A4 (ATPase H+ transporting V0 subunit a4)
- ATP6V0B (ATPase H+ transporting V0 subunit b)
- ATP6V0C (ATPase H+ transporting V0 subunit c)
- ATP6V0D1 (ATPase H+ transporting V0 subunit d1)
- ATP6V0D2 (ATPase H+ transporting V0 subunit d2)
- ATP6V0E1 (ATPase H+ transporting V0 subunit e1)
- ATP6V0E2 (ATPase H+ transporting V0 subunit e2)
- ATP6V1A (ATPase H+ transporting V1 subunit A)
- ATP6V1B1 (ATPase H+ transporting V1 subunit B1)
- ATP6V1B2 (ATPase H+ transporting V1 subunit B2)
- ATP6V1C1 (ATPase H+ transporting V1 subunit C1)
- ATP6V1C2 (ATPase H+ transporting V1 subunit C2)
- ATP6V1E1 (ATPase H+ transporting V1 subunit E1)
- ATP6V1E2 (ATPase H+ transporting V1 subunit E2)
- ATP6V1F (ATPase H+ transporting V1 subunit F)
- ATP6V1G1 (ATPase H+ transporting V1 subunit G1)
- ATP6V1G2 (ATPase H+ transporting V1 subunit G2)
- ATP6V1G3 (ATPase H+ transporting V1 subunit G3)
- ATP6V1H (ATPase H+ transporting V1 subunit H)
- COA6 (cytochrome c oxidase assembly factor 6)
- COX10 (cytochrome c oxidase assembly factor heme A:farnesyltransferase COX10)
- COX11 (cytochrome c oxidase copper chaperone COX11)
- COX15 (cytochrome c oxidase assembly factor COX15)
- COX4I1 (cytochrome c oxidase subunit 4I1)
- COX4I2 (cytochrome c oxidase subunit 4I2)
- COX5A (cytochrome c oxidase subunit 5A)
- COX5B (cytochrome c oxidase subunit 5B)
- COX6A1 (cytochrome c oxidase subunit 6A1)
- COX6A2 (cytochrome c oxidase subunit 6A2)
- COX6B1 (cytochrome c oxidase subunit 6B1)
- COX6B2 (cytochrome c oxidase subunit 6B2)
- COX6C (cytochrome c oxidase subunit 6C)
- COX7A1 (cytochrome c oxidase subunit 7A1)
- COX7A2 (cytochrome c oxidase subunit 7A2)
- COX7A2L (cytochrome c oxidase subunit 7A2 like)
- COX7B (cytochrome c oxidase subunit 7B)
- COX7B2 (cytochrome c oxidase subunit 7B2)
- COX7C (cytochrome c oxidase subunit 7C)
- COX8A (cytochrome c oxidase subunit 8A)
- COX8C (cytochrome c oxidase subunit 8C)
- COXFA4 (cytochrome c oxidase associated subunit FA4)
- CYB5A (cytochrome b5 type A)
- DMAC2L (distal membrane arm assembly component 2 like)
- MT-ATP6 (mitochondrially encoded ATP synthase 6)
- MT-ATP8 (mitochondrially encoded ATP synthase 8)
- MT-CO1 (mitochondrially encoded cytochrome c oxidase I)
- MT-CO2 (mitochondrially encoded cytochrome c oxidase II)
- MT-CO3 (mitochondrially encoded cytochrome c oxidase III)
- MT-CYB (mitochondrially encoded cytochrome b)
- NNT (nicotinamide nucleotide transhydrogenase)
- SLC11A2 (solute carrier family 11 member 2)
- SLC36A1 (solute carrier family 36 member 1)
- SLC36A2 (solute carrier family 36 member 2)
- SLC36A3 (solute carrier family 36 member 3)
- SLC47A1 (solute carrier family 47 member 1)
- SLC9A1 (solute carrier family 9 member A1)
- SLC9A2 (solute carrier family 9 member A2)
- SLC9A3 (solute carrier family 9 member A3)
- SLC9A4 (solute carrier family 9 member A4)
- SLC9A5 (solute carrier family 9 member A5)
- SLC9A6 (solute carrier family 9 member A6)
- SLC9A7 (solute carrier family 9 member A7)
- SLC9A8 (solute carrier family 9 member A8)
- SLC9A9 (solute carrier family 9 member A9)
- SLC9B1 (solute carrier family 9 member B1)
- SLC9B2 (solute carrier family 9 member B2)
- SLC9C1 (solute carrier family 9 member C1)
- SLC9C2 (solute carrier family 9 member C2 (putative))
- SLC9D1 (solute carrier family 9 member D1)
- STOML2 (stomatin like 2)
- SURF1 (SURF1 cytochrome c oxidase assembly factor)
- TCIRG1 (T cell immune regulator 1, ATPase H+ transporting V0 subunit a3)
- UQCR10 (ubiquinol-cytochrome c reductase, complex III subunit X)
- UQCR11 (ubiquinol-cytochrome c reductase, complex III subunit XI)
- UQCRC1 (ubiquinol-cytochrome c reductase core protein 1)
- UQCRFS1 (ubiquinol-cytochrome c reductase, Rieske iron-sulfur polypeptide 1)
- UQCRH (ubiquinol-cytochrome c reductase hinge protein)
- UQCRQ (ubiquinol-cytochrome c reductase complex III subunit VII)
- VPS9D1 (VPS9 domain containing 1)
